Organism: Caenorhabditis elegans
Source: Gene Ontology annotations
Aspect: molecular function
Evidence codes: IBA biological aspect of ancestor; IEA electronic annotation

Genes annotated directly (3):
- popl-4: enables, IEA; IBA
- popl-5: enables, IEA
- Y62E10A.24: enables, IEA

GO term: ribonuclease P RNA binding
Binding to RNA subunit of ribonuclease P.
Identifier: GO:0033204
Synonyms: RNase P RNA binding
Parent terms: is a RNA binding
